# attachment of meiotic spindle microtubules to kinetochore

Organism: Schizosaccharomyces pombe
Source: Gene Ontology annotations
Aspect: biological process
Evidence codes: IMP mutant phenotype

The cellular process in which spindle microtubules become physically associated with the proteins making up the kinetochore complex in meiosis.

Genes annotated directly (1):
- ark1 (aurora kinase): involved in, IMP PMID:21920317

Further genes annotated to more specific terms (24):
- ndc80 (protein Ndc80)
- plo1 (Polo kinase Plo1)
- dad1 (DASH complex subunit Dad1)
- dad2 (DASH complex subunit Dad2)
- nnf1 (MIS12/MIND complex subunit Nnf1)
- mis13 (MIS12/MIND complex Mis13/Dsn1)
- hrk1 (haspin-like kinase Hrk1)
- duo1 (DASH complex subunit Duo1)
- spc24 (protein Spc24)
- dad4 (DASH complex subunit Dad4)
- sos7 (protein sos7)
- dad3 (DASH complex subunit Dad3)
- spc19 (DASH complex subunit Spc19)
- nuf2 (protein Nuf2)
- rec8 (meiotic cohesin complex kleisin subunit Rec8)
- dad5 (DASH complex subunit Dad5)
- ask1 (DASH complex subunit Ask1)
- dam1 (DASH complex subunit Dam1)
- sgo1 (shugoshin Sgo1)
- moa1 (meikin)
- pds5 (sister chromatid cohesion factor Pds5)
- mis12 (MIS12/MIND complex Mis12)
- spc25 (Ndc80 complex subunit Spc25)
- spc34 (DASH complex subunit Spc34)

Identifier: GO:0051316
Synonyms: attachment of spindle microtubules to meiotic chromosome
Parent terms: is a attachment of spindle microtubules to kinetochore; is a meiotic cell cycle process; part of meiotic metaphase chromosome alignment
Child terms with annotated genes: spindle attachment to meiosis I kinetochore (22); attachment of meiotic spindle microtubules to meiosis II kinetochore (2)
